GO term: positive regulation of triglyceride transport
Species: Canis lupus familiaris
Database: Gene Ontology annotations
Description: Any process that activates or increases the frequency, rate or extent of triglyceride transport.
Identifier: GO:1905885
Synonyms: positive regulation of triacylglycerol transport; up regulation of triacylglycerol transport; up regulation of triglyceride transport; up-regulation of triacylglycerol transport; up-regulation of triglyceride transport; upregulation of triacylglycerol transport
Parent terms: is a positive regulation of acylglycerol transport; is a regulation of triglyceride transport
Regulates: positively regulates triglyceride transport
Aspect: biological process
Evidence codes: IEA electronic annotation

Genes annotated directly (1):
- LPCAT3 (lysophosphatidylcholine acyltransferase 3): involved in, IEA
